# NAD+ nucleosidase activity, cyclic ADP-ribose generating

Organism: Sus scrofa
Source: Gene Ontology annotations
Aspect: molecular function
Evidence codes: IBA biological aspect of ancestor; IEA electronic annotation; ISS sequence or structural similarity

Catalysis of the reaction: NAD+ + H2O = ADP-D-ribose + nicotinamide + H+, in a two step reaction: first an ADP-ribosyl cyclase reaction to synthesise cyclic ADP-ribose, followed by a cyclic ADP-ribose hydrolase reaction to generate (linear) ADP-ribose.

Genes annotated directly (3):
- BST1 (bone marrow stromal cell antigen 1): enables, IEA
- SARM1 (sterile alpha and TIR motif containing 1): enables, IEA; ISS
- CD38 (CD38 molecule): enables, IEA; IBA

Identifier: GO:0061809
Synonyms: ADP-ribosyl cyclase/cyclic ADP-ribose hydrolase
Parent terms: is a hydrolase activity, hydrolyzing N-glycosyl compounds
